basal cell carcinoma
Caenorhabditis elegans, Alliance of Genome Resources disease annotations

A skin carcinoma affecting basal cells.

Identifier: DOID:2513
Synonyms: Basal Cell Cancer; basal cell cancers; basal cell carcinoma of skin; basal cell carcinomas; basal cell epithelioma; Basal Cell Epitheliomas
Parent terms: is a skin carcinoma; is a Basal Cell Neoplasms
Child terms with annotated genes: basaloid squamous cell carcinoma (2); Multiple Basal Cell Carcinoma (6)
Evidence codes: IEA electronic annotation

Associated genes (14):
- bcmo-1 (Beta,beta-carotene 9',10'-oxygenase): marker via orthology, IEA based on RPE65 (Hsa)
- bcmo-2 (Beta,beta-carotene 9',10'-oxygenase): marker via orthology, IEA based on RPE65 (Hsa)
- cku-70 (Ku domain-containing protein): marker via orthology, IEA based on XRCC6 (Hsa)
- cku-80 (ATP-dependent DNA helicase II subunit 2;Ku C-terminal domain-containing protein;Ku_PK_bind domain-containing protein): marker via orthology, IEA based on XRCC5 (Hsa)
- daf-12 (Nuclear hormone receptor HR3;Nuclear hormone receptor family member daf-12): marker via orthology, IEA based on VDR (Hsa)
- nhr-48 (Nuclear hormone receptor family member nhr-48;Nuclear receptor domain-containing protein): marker via orthology, IEA based on VDR (Hsa)
- ptc-1 (Protein patched homolog 1;SSD domain-containing protein): implicated via orthology, IEA based on PTCH1 (Hsa), PTCH2 (Hsa), Ptch1 (Mmu) | marker via orthology, IEA based on PTCH1 (Hsa)
- ptc-3 (Protein patched homolog 3): implicated via orthology, IEA based on PTCH1 (Hsa), PTCH2 (Hsa), Ptch1 (Mmu) | marker via orthology, IEA based on PTCH1 (Hsa)
- syf-3 (Pre-mRNA-splicing factor Syf1/CRNKL1-like C-terminal HAT-repeats domain-containing protein): implicated via orthology, IEA based on CRNKL1 (Hsa)
- wrt-1 (Warthog protein 1 N-product): implicated via orthology, IEA based on SHH (Hsa)
- wrt-4 (Warthog protein 4 N-product): implicated via orthology, IEA based on SHH (Hsa)
- wrt-6 (Warthog protein 6 N-product): implicated via orthology, IEA based on SHH (Hsa)
- wrt-7 (Warthog protein 1): implicated via orthology, IEA based on SHH (Hsa)
- wrt-8 (Warthog protein 8 N-product): implicated via orthology, IEA based on SHH (Hsa)

Further genes annotated to more specific terms (2):
- tra-1 (Sex-determining transformer protein 1)
- hog-1 (HintN domain-containing protein)
